Organism: Homo sapiens
Source: Gene Ontology annotations
Aspect: biological process
Evidence codes: IBA biological aspect of ancestor; IDA direct assay

Genes annotated directly (2):
- VIL1 (villin 1): involved in, IDA PMID:16921170; IDA PMID:17182858; IDA PMID:19808673
- WASHC5 (WASH complex subunit 5): involved in, IBA

Further genes annotated to more specific terms (37):
- WASHC3 (WASH complex subunit 3)
- ARPIN
- AP1AR (adaptor related protein complex 1 associated regulatory protein)
- SCIN (scinderin)
- ABI2 (abl interactor 2)
- CYFIP1 (cytoplasmic FMR1 interacting protein 1)
- DNAI3 (dynein axonemal intermediate chain 3)
- WASHC2A (WASH complex subunit 2A)
- CORO1A (coronin 1A)
- PICK1 (protein interacting with PRKCA 1)
- ARF1 (ARF GTPase 1)
- WASH4P (WASP family homolog 4, pseudogene)
- WASH6P (WASP family homolog 6, pseudogene)
- WASHC4 (WASH complex subunit 4)
- GMFB (glia maturation factor beta)
- WASHC1 (WASH complex subunit 1)
- CTNNA2 (catenin alpha 2)
- CORO1B (coronin 1B)
- ARFIP1 (ARF interacting protein 1)
- CARMIL1 (capping protein regulator and myosin 1 linker 1)
- WASHC2C (WASH complex subunit 2C)
- CARMIL2 (capping protein regulator and myosin 1 linker 2)
- WASH3P (WASP family homolog 3, pseudogene)
- ARFIP2 (ARF interacting protein 2)
- WASF3 (WASP family member 3)
- FCHSD2 (FCH and double SH3 domains 2)
- HIP1R (huntingtin interacting protein 1 related)
- WHAMM
- WASF1 (WASP family member 1)
- CARMIL3 (capping protein regulator and myosin 1 linker 3)
- GSN (gelsolin)
- GMFG (glia maturation factor gamma)
- BRK1
- NCKAP1 (NCK associated protein 1)
- WASF2 (WASP family member 2)
- RNH1 (ribonuclease/angiogenin inhibitor 1)
- WASH2P (WASP family homolog 2, pseudogene)

GO term: regulation of actin nucleation
Any process that modulates the frequency, rate or extent of actin nucleation, the initial step in the formation of an actin filament in which actin monomers combine to form a new filament.
Identifier: GO:0051125
Parent terms: is a regulation of actin filament organization
Regulates: regulates actin nucleation
Child terms with annotated genes: regulation of Arp2/3 complex-mediated actin nucleation (33); negative regulation of actin nucleation (9); positive regulation of actin nucleation (11)
